# HAT2 binding targets (part 2 of 2)

Organism: Arabidopsis thaliana
Source: Plant Cistrome DAP-seq (O'Malley et al. 2016)
Assay: DAP-seq on native, methylated leaf genomic DNA
Peaks: 10750
Target rule: peak summit from 1,000 bp upstream to 200 bp downstream of the gene start

Genes with a peak near their start, continued:
AT3G59650, AT1G48700, AT5G40645, AT1G55260, AT1G36310, AT2G37420, AT3G14520, ABCB1, UPS5, SGS3, AT1G61080, AT1G67510, GSTU16, AT4G13760, AT4G00390, AT4G38690, ATG8F, AT1G26799, IRT2, AT3G16850, ZAC, AT1G04800, DRNL, AT2G39320, AT5G61530,
AT1G58050, CPK29, AT3G17920, AT4G21500, MBF1B, AT5G61660, AT1G68420, AT5G35735, MAX2, AT5G07571, EXL4, AT2G48060, MIR405b, AT1G50140, AT2G23093, AT1G33070, AT2G25697, AT1G35190, HHP4, PDE135, AT4G01920, RBP31, AT5G33330, TGA7, CIPK19,
AT5G10960, ZIGA4, AT2G34730, AT2G31370, NTM1, AGL62, AT1G19900, AT1G74490, GGT2, BAM1, HSD6, LCR47, AT1G02575, RALFL10, AT2G07521, ATCSLB05, AT1G42980, UBQ13, ADPG1, PUB39, PAO5, AT2G39130, FLC, AT1G21730, KING1,
AT4G29930, AT3G11130, AT5G42660, AT3G44171, MTPB1, AIR9, AT3G11100, LAC8, AT1G14560, AtMYB103, AT2G23970, GA3OX4, AT5G11220, AT1G22670, AT5G63087, FTSH6, AT5G44000, AT5G48900, AT4G26630, AT4G15150, NIK1, AT3G07500, AT2G10931, AT1G60545, AT4G01915,
scpl20, PKT4, AT4G13040, AT1G01490, ORP4B, AT3G25290, WAVH1, AT1G34440, AT3G02400, AT4G37690, AT3G07660, MYB22, AT2G19390, AT2G16790, CKX7, RTFL12, CESA2, CYCB2;1, AT1G14688, AT5G52280, AT5G54200, AT2G40630, AT4G18823, AT5G55650, AT4G29270,
PLC9, SIGE, RK3, NRPE7, FAD2, AT1G45010, COPT2, AT3G45990, NF-YC6, AT1G60760, AT4G00780, AT4G18260, AT5G26890, PUM14, AT3G53668, EXGT-A3, AT5G50330, VHA-A1, AT5G61710, ddf2, AT3G13130, AT1G30660, NAC090, AT5G53780, ASY2,
AT1G32090, BBX14, HVA22D, FMO, AT5G22315, AT4G13160, DAW1, RALFL20, AT1G29195, AT4G25400, AT1G59880, AT3G06210, DVL21, AT1G52450, ARV1, AT3G49040, AT4G36945, AT4G19645, AT3G49450, AT4G36988, AT2G02550, AT3G49210, BR6OX2, AT1G19968, AT3G02160,
AT1G69710, PBS1, PFD5, NBR1, AT1G68110, AT5G60805, NIP4;1, MYB114, VPS35A, AT3G55230, SCRL4, GNL2, AT5G37474, AT1G71480, CYP71B36, AT1G22610, HAF2, AT3G49900, CYP81K2, AT5G44900, AT1G78480, AT2G04045, NPR1, CPK15, NAC3,
RS2Z32, AT5G26850, emb2734, EMB2083, AT1G61890, AT1G57565, AT1G77700, AT1G47389, AT3G20490, SGT, HMA5, OEP80, MIR166d, AT2G05410, AT4G10970, AT4G16451, AT3G14185, AT1G47450, AT3G58670, AT1G56220, ARF22, AT5G18420, AT1G33850, AT1G68600, TBL2,
AT1G77580, FAO3, AT2G43018, AT1G58245, AT1G64355, AT3G47590, AT3G61160, ERF8, HEN1, UBP3, SCRL15, PME5, AT3G30280, LCR32, RFO1, AT4G17430, MIR393b, AT2G40745, BPA1, PAP12, AT4G11910, AT1G27200, AIF1, PER4, LCR3,
PIT1, AT5G35480, AT2G25950, AT1G42525, AT1G60890, AT3G25590, LURE1.1, AT3G56410, ICS2, ATSYP24, AT1G62770, PFN2, AT4G32378, MKS1, AT2G17320, RGF1, AT2G31018, AT2G19220, AT4G14403, AT4G20200, AT1G03740, AT2G03320, AT2G13150, SOG1, AT5G42410,
NP2, LCR24, AT1G19397, AT1G70640, AT5G65300, KNAT3, ACBP4, AT1G67280, CRCK3, AT1G34220, AMT1;5, AT3G25680, LAG13, AT5G55410, AT2G14846, AT2G36580, AT4G35660, OVA5, AT3G46890, DEG14, AT4G02010, AT3G62270, POLH, AT3G21670, AT4G23970,
BIR1, SAHH2, AT4G32620, P4H5, AT1G53080, CBL9, NET1C, HSFA1D, AT4G14500, MTHFR2, ENODL18, AT1G34490, AT5G61520, AT3G44940, IDH-III, TCP8, AT2G39725, AT5G16920, AT3G44713, AT2G24060, AT4G00560, MEF22, SEN1, AT2G33200, CRP4,
AT1G68490, AT1G34340, AT4G14815, GSTU15, AT1G73110, AT3G23840, AT2G43890, ABIL3, AT5G15190, AT1G75770, AT3G13990, MED32, AT3G49305, UCNL, RD21B, CYP710A1, AT2G45720, AT4G01960, AT5G19630, AT5G56865, AT4G11430, TRFL5, AT3G44060, NEK6, AT2G22420,
PIN1, AT5G06790, AT1G04490, LAS, LBD13, AT3G59470, AT3G51210, AT5G65205, PAPP2C, BZO2H3, AT5G15510, MRN1, AT4G22610, AT4G01703, ATPI4K ALPHA, ARI10, AT2G30660, AT5G65207, AT3G63090, AT4G21216, AT1G76980, AT4G17505, AT2G14910, AT4G12950, AT3G10240,
AT4G02830, AT1G61330, UPL7, CDKE;1, TRN2, AT5G44150, AT3G23090, AT5G66800, AT1G20250, CYP96A10, AT1G20970, AT2G24600, ACC1, AT4G17100, IGPD, AT1G62950, RHA1, AT1G75590, AT2G37750, AT2G33847, AT4G07965, NAC080, AT4G14105, AT2G30990, AT3G54270,
TAT7, FOLK, AT5G22100, AT5G42350, CPK6, AT1G15670, AT1G50630, AT5G52140, NF-YB8, NF-YA9, AT5G59110, AT2G33970, AT2G38180, LOX4, AT1G43330, AT5G24206, ALMT12, UMAMIT25, RIP4, AT5G45790, AT5G40600, AT3G47341, AT2G43630, AT1G20795, AT2G01330,
AT1G22180, RGXT1, PIP1A, AT1G73530, CSLB01, AT4G30770, UBC23, AT4G21630, PCS1, GSL8, AT5G16250, cpHsc70-2, AT5G41380, AT4G09860, SKP2B, AGL80, PKP-ALPHA, ZAT, AT4G34910, AT4G23610, AT5G01170, AT5G59020, AFP2, FES1, AT1G33760,
AT3G48205, AT4G32295, AT5G45210, LAX3, RIC10, AT5G36980, AT3G24614, AT2G47150, AT3G01190, WRKY14, AT2G19120, AT4G08151, AT3G55290, AT3G25210, AT3G53770, AT5G12050, AT5G43535, AT1G69060, AT5G58420, AT1G47813, ASN1, NIA2, AT4G20460, AT2G26240, PIF3,
AT4G26055, AT4G12825, AT5G45880, AT5G22070, AT3G16530, AT2G39530, BTS, GPAT3, AT1G36920, AT1G17620, FVE, AT1G80910, TRZ4, AT1G62310, SIP4, ABCI7, AT4G13575, AT1G61667, AT5G25040, VSR1, AT1G35340, AT3G32410, AT1G30200, AT1G31240, AT4G36600,
scpl33, BARS1, AT5G52530, AT5G07860, AT3G28640, TSL, RD28, AT4G24973, AT4G19450, AT4G10530, AT1G21630, BGLU45, FTRA2, AT2G20280, AT5G03930, AT3G55760, KLCR2, AT5G07570, AGL33, At17.1, AAE12, AT1G60460, AT5G47940, AT1G49260, AT5G52840,
AT1G50120, AT4G35680, AT1G76728, ARF9, NF-YB1, AT2G19870, IREG1, AT4G39760, AT4G19630, PLA2-ALPHA, AT4G15765, AT2G13542, AT1G53610, HP6, PXN, CYP96A4, SERAT3;2, AT5G27490, cwINV6, AT4G14350, NOI, AT2G27650, AT1G32030, AT1G31710, AT2G22060,
MIR399f, AT1G36980, ATSAC1, EIF3A, LGT9, AT5G02350, AT1G73580, RBOHB, AT5G26200, AT2G42390, AT1G12960, AT1G47317, HAM4, AT5G49760, CDR1, ROT3, CID7, AT4G24100, VAB2, AT5G52130, AT4G30090, ALE2, CWINV2, AGL38, AT2G02440,
HDG11, ZYP1b, MEO, AT5G44705, AT2G05320, AT3G01085, SUC8, AT1G10380, RTFL6, AT1G20135, AT2G32340, BIP3, AHP4, AT3G16210, AT3G55580, RTFL19, AT3G48760, SDH8, AT3G15650, AT3G61290, HTA13, AT1G66720, MSR2, ATC2, NPC2,
AT2G19360, AT5G40700, AT4G33070, ATG8B, CML23, AT3G14540, AT1G79720, AT5G03920, TBL26, AT5G64320, NAC1, AT1G06135, AT4G05160, AT4G09630, AT3G49520, AT3G42870, AT5G43620, DA1, DGK5, SAP10, AT1G73200, BRS1, AT1G28190, YUC6, AT1G19835,
AT1G30280, AT1G01630, AT1G24735, AT1G68710, AT5G23640, AT4G19220, AT5G21940, IMPA-5, STO, AT5G47530, LOS4, AT4G31470, PHV, AT2G34750, AT5G15500, AT5G53030, UMAMIT45, EMS1, AT5G28090, GONST1, AT3G24615, AT3G03000, SCL30A, AT3G58090, AT5G06770,
AT5G10190, AT1G30930, AT3G44091, AT5G61240, AT5G38020, JAL34, AT5G10340, HSF4, XERICO, AT4G30020, AT5G14480, AT5G63990, SPS2F, AT1G16860, AT3G11720, AT2G22821, AT1G69550, AT5G27860, AT1G07970, AT4G26310, AT4G11020, GH9B5, AT5G07170, AT5G08320, ATO,
AT2G47880, ACA5, AT4G13990, AT1G76350, AIB, AT3G49744, AT2G41890, AT5G42690, AT3G27570, emb2171, AT1G12990, AT1G17680, AT4G00290, PTR3, AT1G13970, SKS2, AT2G27940, OMTF3, NAC082, AT2G34360, AT3G01860, KAS III, AT2G31220, AT5G03010, AT4G12670,
AL3, MEE15, AT3G27950, COR413-PM2, LCR63, DAYSLEEPER, AT4G22430, SAG20, MIR405d, RVE2, LOG6, TRFL9, THAS1, AT4G09770, AT5G23550, LETM2, AT5G56460, AT4G30680, AT3G09020, AT4G15470, PME61, CR88, AT5G55660, KIPK, TTL1,
PSBY, AT2G03780, NAP, AT5G17720, AT5G43960, AT1G28306, GSL04, AT5G20885, AT5G63270, AT3G23270, NTMC2T6.2, AT4G25390, AT5G27530, NIT2, AT5G14590, SAP, AT2G35070, PGR7, FLS2, AT1G52905, AT4G02180, REV1, AT3G10320, AT2G31800, TET17,
AT1G06990, BLH2, AT5G67430, D6PK, RUXF, ACA9, NFU3, TAF11, AT5G35200, MIR162b, AT2G44410, AT1G27000, ZIP8, AT5G06550, AT2G36210, AT1G60410, AFB2, ckl8, AT1G11560, TOE3, AT3G05560, SRG1, ATS1, AT2G05914, AT1G77525,
AT1G63105, AT2G04100, BIN4, ZF14, BGAL8, AT1G54520, AT5G26670, AT1G28020, AT4G35130, HDG3, CXXS1, AT1G19373, PIP5K1, AT4G03040, CNGC3, AT5G02330, AT3G44140, AT4G10520, AT4G34600, SCPL27, AT4G02300, AT4G12490, HK2, AT5G36130, AT2G11851,
emb1688, CSY1, AT5G40710, UBC25, VTC5, AT1G36390, AT3G15960, XTH10, PCAP1, AT1G35255, AT5G57820, AT1G65920, SHM6, PEL1, AT4G14020, AT1G62020, VIM1, AT2G23200, AT3G47910, bZIP44, AT3G19340, AT3G14830, CYP81F4, AT5G52490, AT1G57980,
CYP94B1, AT3G59020, HOT5, AT1G27670, AT4G15990, ABCG9, AT1G30320, PP2A-1, AT3G19370, AT3G16120, ASIL2, UMAMIT4, UKL2, AT1G02290, WRKY10, AT3G62499, AT5G21125, AT2G21930, AT2G19572, FAH1, AT5G06490, MES4, AT1G36950, HT1, AT4G34588,
TRFL4, CYCA3;4, RABB1a, AT5G47180, AT1G49360, LRX2, HY2, FUS9, AT5G28823, TT5, AT4G12140, TPS4, PAP6, HIPP21, AT1G09645, MDAR4, AT1G08590, AT5G35540, ENODL19, CRK25, AT3G52800, AT1G35461, AT4G30670, AT1G52560, AT3G07010,
TOC75-IV, AT5G03020, AT3G42630, SAG21, TOM1, SCD1, AT2G46420, AT3G54080, AT2G01460, AT2G14110, AT2G04360, AT3G62900, SRF8, LSH6, PLDGAMMA3, AT5G49900, MUR1, AT4G26020, AT4G09160, Lhca5, bHLH104, AT1G68250, AT4G15056, RTFL14, AT1G77150,
AT1G30730, EER5, AT3G53400, AT1G06090, GALK, LON4, AT5G09975, AT1G52860, FAR7, AT3G52500, BZIP9, AT1G04445, AT1G11655, AT1G06840, AT1G54500, AT4G10160, AT1G17147, AT1G59725, APK, AT1G22630, AT1G73860, KRP2, AT1G17450, AT4G32100, AT5G27980,
AT2G30460, PIN6, AT1G25230, AT4G04260, AT3G26880, AT1G14130, AT5G01215, LACS9, AT1G45332, AT5G62110, CYP90D1, AT2G40081, TGA9, AT1G75000, AT5G62350, MIR395c, ZFP6, AT3G44830, AT3G17550, AT4G39900, TTG2, AT1G02080, AT5G05650, AT4G31930, ARR11,
OPT6, DGK3, VTI13, MYB68, AT1G27700, Kin3, AT5G12060, AT2G02780, LCR69, AT3G53910, dNK, AT2G23910, XIB, LCR20, AT5G57650, HSP81-3, AT1G36960, AGT, AT5G28040, AT1G13609, AT5G23027, UCL1, AT5G44250, AT4G12820, AT2G18210,
AT5G20440, PTP1, AT1G02320, AT2G02520, AT3G09735, FUS6, AT4G39366, UPL4, PAP26, PIN3, AT1G66060, DRT100, EMB2656, AT3G50840, AT1G70450, XPO1B, NPC3, LGO, PRS, CRC, AT4G08790, HAC5, SBT3.5, AT1G60200, AT2G02730,
FLA7, AT1G66855, AT1G61260, LAC2, AT3G46904, AT1G77530, AT2G01560, CID4, CYP710A3, AT2G43620, AT5G59845, AT2G03330, AT1G08670, FBS1, AT4G20470, AT3G04490, UBP27, AT5G18310, MIR167a, ABCG13, AATP1, AT4G30690, AT5G59100, AT4G10890, AT1G52870,
AT1G73660, AT2G16250, AT1G61660, SCRL24, AT2G38510, SERK5, AT2G25640, AT2G03560, GATL5, AT3G60238, AT2G32280, USPL1, AT4G16165, CLE12, ICDH, BGLU21, AT2G28040, AT1G16810, AT1G04295, HAT3, AT2G15220, AT5G39220, CLE21, AT2G36330, UBC37,
AT1G33110, PEP, cwINV4, AT3G16280, XCT, AT1G80120, AT2G24550, LOV1, AT2G05294, AT3G13670, AT3G15640, AT5G44590, AT5G58820, AT2G01480, AT2G36571, SMG7, EME1B, LCR22, RKP, AT3G20930, EIF2 BETA, ABCG39, MSH5, GB2, TRM19,
LYC, RBE, AT1G11185, RGTA2, AT3G02480, TPR3, PHT1;2, AT1G56553, AT5G67620, BBX21, FUT12, AT3G59680, AT2G10930, AT2G20463, SGA2, LBD27, AT5G06890, SCRL6, SCPL43, AT4G19500, AT2G04280, PRA1.F4, MIR405a, MYB76, AT5G39024,
AT1G14040, AT5G03345, AT5G39010, AT4G00270, AT3G52990, AT5G49530, AT1G05280, GEM, AT5G49870, AT3G25700, AT1G30690, AT5G02910, AT1G69430, AT1G53710, SCAR4, AT3G44450, 4CL1, TRP1, AT1G07747, RLP6, CES101, NUDT12, RGP1, AT1G58070, NCED6,
NGA3, AT5G02480, SHH1, IAA14, GRP5, AT5G50840, TET4, AT2G15560, AT5G27850, CSLC12, AT5G49440, AT3G17560, AT3G17265, AT2G47560, AT5G16453, PP2A-4, AT1G05650, ARFB1B, AT5G53090, HVT1, BZIP60, RBP1, AT2G20470, AT3G61660, AT2G33490,
MYB42, SQP1, LPPepsilon1, AT3G19900, ALDH3H1, AT1G11360, AT5G44360, LHCA3, AT1G54640, JAZ3, AT4G10695, AT5G24370, BRCC36A, AT1G22160, AT2G28570, HVA22G, AT3G13650, FEI2, AT3G24060, AT1G21000, AT4G02540, IPT5, AT1G21326, AT1G75717, AT5G65360,
ILR1, AT2G41050, AT2G30115, AT4G03200, AT2G40815, AT3G15605, MIR775, AT3G28760, AT4G15390, RABA1e, AT5G47970, ZCF61, AT2G28490, AT4G08530, AT3G20030, EMB2296, RAV2, AT4G22160, AT3G05950, ACA.l, AT1G47380, AT1G21440, AT5G25940, AT1G12015, NAC096,
AT5G24000, AT3G28410, ARAB-1, AT4G37950, AT1G15060, AT1G22420, CIPK25, PP2C74, NUP155, AT5G41720, mtACP3, CPZ, AT3G13370, AT2G24615, AT1G75388, AT5G06610, AT3G16432, AT2G32430, AT3G52920, AT5G41390, CPNIFS, MBD7, AT2G04675, AT1G04280, PSK1,
AT3G26860, EXPA24, MIR158b, AT3G45480, HVA22H, AT3G44870, AT2G43800, ATPK7, AT4G01925, AT4G32930, GT18, AT2G45820, AT5G44572, AT5G45350, RGP2, ACT4, AT1G20590, AT1G31530, AKRP, UMAMIT30, AT1G30240, AT3G25727, EDA16, MRH1, AT3G12760,
DML1, AT3G52260, AT1G13930, AT3G31430, AT3G14030, MEE62, SMO2-1, AT1G30830, FH6, AT2G01275, SUS6, AT3G26445, AT3G28580, AT4G39720, AT1G49900, NIT3, AT2G41445, AT5G56530, UVH3, PYD4, AT3G50140, AT5G19270, CID6, AT1G58060, BBX15,
CHX15, AT1G09390, GTG1, AT1G52700, AT3G44510, AT5G10990, ABA2, AT2G26440, AT2G24810, AT5G64190, AT3G45800, FdC2, AT1G78060, TOM22-V, AT4G21926, AT1G07050, AT3G31068, AT1G75880, CDL1, AT1G23220, AT3G59830, AT5G37980, ERD5, AT2G31940, ATSPO11-1,
AT4G04985, BXL1, ATHB54, GLP5, AT3G42628, eIFiso4G2, ARLA1C, AT1G74830, AT1G77800, AT4G05091, AT1G17345, AT2G38152, AT2G42170, AT3G57800, AT5G23650, AT2G10940, APRL6, AT4G23760, MIR869, AT1G14340, AT1G16850, ICE1, AT1G32975, AT2G03310, AT5G40340,
AT5G49220, GDU4, EXPA16, AT1G63640, AT4G16180, CYCP3;2, PNG1, scpl21, AT2G01818, AT5G35180, AT4G18570, AT2G40980, FY, AT5G16070, AT3G55573, AT2G17150, IRT3, AT5G41590, AT5G36080, AT5G30495, AT5G56560, WRKY38, AT4G32610, AT4G26255, PTB3,
AT1G59800, AT3G18840, VIM3, AT2G18010, AT3G13480, WRKY47, AT1G52670, TPS12, SSI2, AT5G15320, AT3G54880, DIP2, NADK2, AT2G28390, AT1G51240, TOC64-III, GBF6, AT1G35250, AT1G57580, AT5G37150, MEE59, CRK4, AT1G11620, CYP705A18, AT5G01300,
RR3, NRPB6B, AT1G49290, AT1G51980, TMO6, AT1G10140, AT1G02300, AT2G03550, AT3G05940, AT5G12260, AT3G59240, SVL1, APC4, SPS2, G18E, ESL1, AT4G22420, AT1G70990, AT3G01850, PMD2, AT2G15950, AGP31, AT3G27100, AT5G05060, AT2G26720,
CUL2, ARFA1D, CYP71A28, AT2G21110, PIN8, UGT74E2, AT1G43667, AT3G27390, AT5G41830, MYB84, AT5G27700, AT2G28010, AT1G77500, CYCJ18, AT2G22070, AT2G13430, AT1G51090, MBD13, AT3G29720, AT4G14746, AT5G48595, AT2G25370, AT1G75970, DOF2.4, CLL1,
PLPB, AT5G20736, AT3G51057, AT3G07565, AT3G28510, AT2G24960, AT2G27180, AT2G04750, AT5G47030, AT1G26190, AT2G01820, AT4G02690, WRKY74, SNOR111, AT3G26720, AT4G23390, AT5G44860, AT1G56380, AT2G33260, AT5G53500, TCP20, PGAZAT, AT3G43431, ATM, ZIP2,
BAG7, UK/UPRT1, RCI2B, AT1G05090, AT1G17145, AT3G25600, AT2G19240, PFS2, AT3G28900, HB4, AT3G02220, AT2G38070, WRKY39, AT2G01540, CYP71B20, ARF4, AT2G02720, CPD, IBM1, ASP3, WIN2, AT2G01690, NAC095, STS, AT3G45580,
AT5G25930, AT3G26770, LCR48, FLN2, AT3G05685, AT4G24420, AT1G61270, AT1G12570, EMB2247, AT5G27870, AT4G16200, AT5G54215, PSBQ-2, AT1G06640, WRKY48, AT4G08640, TOM6, GATA27, AT1G16670, AT1G70190, AT5G06040, AT3G21330, CYP724A1, CNGC1, PP2-A3,
SWI1, CLPR4, AT1G67250, TUA5, AT1G47970, AT1G54610, AT1G43000, AT4G09420, AT4G24275, EBS, BOP1, AT2G41060, AT1G29640, LOS2, UBA1, AT5G28720, AT5G12043, AT2G18850, MSH6, AT2G17295, IRE1-1, AT4G09462, AT1G13610, AT2G15580, SRF6,
UGT73B2, FUC95A, AT2G42060, AT1G32930, TPS04, NUDT18, AT3G12775, NAC036, MMP, AT1G48280, AT5G11080, AT5G12960, NEK1, AT4G36640, AT3G19910, ARF1A1C, AT3G50560, OXP1, AT1G61688, HDG10, AT3G18020, AT5G15790, AT2G15345, NDF5, AT5G47980,
AT1G66110, AT3G23970, MIR172c, POLA3, AT4G25070, LSMT-L, IAA33, CRLK1, TUB1, AT2G44030, AT5G49370, AT2G11852, CYP71B28, AT1G66620, AT2G09388, AT5G08240, AT2G32275, AT2G35859, AT4G01910, VIM2, MIR823, PRP4, AT3G49420, AT5G08660, AT3G17060,
AT5G17140, AT1G20600, AT5G19340, AT5G39471, AT4G37440, AT3G43890, AT3G41979, AT3G59370, AT1G08750, AT1G12855, AAH, AT2G22795, AT4G12650, FIM5, ABCB7, LCR28, AT3G47160, GA1, SDH2-3, AT3G26910, AT3G05770, AT5G06520, GLY3, AT5G58020, AT4G09830,
CUL4, NADK1, AT4G39600, AT1G59885, AT3G17155, AT5G43150, Hsp81.4, AT1G56385, SNF7.2, QUL2, VSR3, AT2G25890, SBT4.12, AT2G18680, BOR1, AT4G14650, FLA5, AT4G05590, AT5G04386, AT1G11765, GMII, NHX2, ACHT3, AT2G16240, LSM3B,
AT4G30410, AT5G01090, AT1G61255, WIP4, AT1G22720, AT1G68500, GSH2, AT1G05990, GSTU26, FANCM, AT2G32315, AT3G14190, AT1G24310, AT5G20660, AGP15, AT1G10690, MES15, AT3G51171, AT3G06240, AT4G36790, NRPB9B, AGP14, ASP5, AT4G02100, AT2G33760,
AT1G32970, AT1G27280, UBP19, MAPKKK14, UMAMIT3, AT4G16270, RHC2A, AT1G29620, 5PTASE11, AT1G64380, MIR172e, AT5G42770, GEK1, AT4G09690, AT5G06020, TIM17-2, AT1G77790, AT4G37480, KAN2, CSR1, AT1G61640, TRM23, AT1G29870, ABAP1, AT3G58560,
AT2G23090, AT1G34200, ROPGEF3, AT1G49050, EDF3, SPPL4, AT5G51000, AT4G33780, AT5G67390, UGT73B5, AT5G52070, AT5G28060, AT5G22160, AT1G08940, PER64, AT4G16190, AT4G07786, AT3G11680, CYP96A5, AT1G18850, PRA1.H, MYB11, AT4G02320, AT5G55350, LEP,
AT5G49600, AT5G42530, AT1G75400, AT1G32020, GMD1, AT4G03740, AT3G26700, AT5G63280, AT2G41670, AREB3, AT1G80170, LCR21, AT4G02660, AT1G27385, AAPT2, AT5G37790, AT1G53025, AT4G23050, SWEET2, DEG2, GA2OX8, AT1G02350, CHX16, AT3G49910, AT4G22810,
AT2G31218, AT3G46370, AT1G04650, LSH9, AT3G13580, ZW2, AT4G13245, AT4G16640, AT3G08840, AT1G19025, AT1G77093, AT5G23700, AT5G38200, AT1G73380, AT1G05710, AT1G24440, AT3G50520, SKU5, AT4G29700, HB-7, LCR7, ARIA, RNS1, ASA2, AT1G27540,
CAM3, AGD1, AT1G53180, AT4G17020, AT1G72510, AT1G64235, KNATM, AT5G65370, AT5G64420, AT1G70050, TRH1, LUL1, LCR81, KAI2, CPL3, AT2G20619, MMT, AT2G45610, DJ1F, HEMG2, AT5G40140, AT2G03010, RAN1, HDA6, AT4G32380,
AT1G36510, CYP94D2, AT1G55220, AT4G21215, CARB, AT5G37430, AT4G15790, TBL23, LYM2, AT3G24420, DGK2, AT3G27906, AT2G05310, AT5G52420, AT2G42350, MSRB3, AtLEA4-1, HCS1, AT1G23500, PUB25, AT1G53400, AT3G22421, ILL6, EML1, AT3G13500,
AT1G21080, PKS1, AT3G21080, AT1G66320, AT3G24530, MEE27, AT5G52710, AT1G18130, SNRK2.5, AT3G20150, AT2G03936, RABA5a, AT4G34790, BTR1L, CIPK3, AT4G02410, NUDT11, RLP44, SDG25, AGL12, AT5G47900, PIRL4, AT5G03510, AT5G25170, RDM4,
AT1G53039, AT1G49952, TIFY8, AT1G77090, AT5G54790, AT2G19850, AtCDC48C, AT1G73510, NAP12, AT3G45690, AT1G47885, GSR 1, AT5G22560, AT5G28491, NTL8, AT4G32342, BIM1, AT2G16620, AT1G36350, AT1G45545, TRB1, AT5G17540, AT1G44810, MIR780, AT5G27220,
AT2G26692, AT2G04680, SCRL26, XDH2, AT1G70790, AT5G23830, AT5G42250, UBC12, PG1, AT3G21540, AT4G05632, GT2, ESP, APG9, AT4G32350, AT5G38690, AT5G66370, VHA-A2, AT4G18975, AT3G49460, AT3G50665, AT1G21920, AT2G35470, MGT1, AT5G01712,
AT2G33180, SCAMP3, QRT2, TPX2, EXO70H5, GH9B10, AT4G36700, AT2G35250, AT3G06770, PFK5, AT1G22067, NDB1, AT4G14380, AT4G37510, AT3G54070, CYP702A5, AT3G13120, AT4G39170, AT1G52810, scpl47, AT5G46950, CDC6, AT5G54375, ADT4, MSR1,
AT1G28700, AT4G22980, AT4G27652, STK, PEN2, UXS3, AT4G10390, CRR2, AT1G48190, PIP2B, AT1G27100, AT4G15060, FIE, AT5G03435, AT4G33120, AT3G57980, Rap2.6L, AT3G29570, AT4G22050, YUC8, AT4G23740, AT2G03350, AT5G59960, AT1G26761, AT2G27980,
AT4G17790, AT3G58320, AT2G40620, AT2G23672, AT5G53670, AT5G38010, AT3G13700, AT5G17730, OZF2, AT1G75870, AT3G49300, TTG1, AT5G01280, AT2G30720, AT3G50020, AT5G47000, STY17, PYD1, SOL1, AT2G21780, AT3G51330, AT3G57200, AT1G53380, AT3G43410, PAO2,
TBL41, RPL12-B

Family: Homeobox
Product: Homeobox-leucine zipper protein 4 (HB-4) / HD-ZIP protein
GEO sample: GSM1925369
